GO term: modified amino acid biosynthetic process
Species: Pseudomonas aeruginosa PAO1
Database: Gene Ontology annotations
Description: The chemical reactions and pathways resulting in the formation of compounds derived from amino acids, organic acids containing one or more amino substituents.
Identifier: GO:0042398
Synonyms: amino acid derivative biosynthetic process; cellular amino acid derivative anabolism; cellular amino acid derivative biosynthesis; cellular amino acid derivative biosynthetic process; cellular amino acid derivative formation; cellular amino acid derivative synthesis
Parent terms: is a modified amino acid metabolic process; is a biosynthetic process
Child terms with annotated genes: amino-acid betaine biosynthetic process (1); glutathione biosynthetic process (2); folic acid-containing compound biosynthetic process (19); pantothenate biosynthetic process (6); L-selenocysteine biosynthetic process (3)
Aspect: biological process
Evidence codes: IEA electronic annotation

Genes annotated directly (1):
- PA2181 (glutamate--cysteine ligase): involved in, IEA

Further genes annotated to more specific terms (31):
- betB (betaine aldehyde dehydrogenase)
- folA (dihydrofolate reductase)
- folB (dihydroneopterin aldolase)
- folC (folylpolyglutamate synthetase)
- folD (bifunctional 5,10-methylene-tetrahydrofolate dehydrogenase/ 5,10-methylene-tetrahydrofolate cyclohydrolase)
- folE1 (GTP cyclohydrolase I)
- folE2 (GTP cyclohydrolase I)
- folK (2-amino-4-hydroxy-6-hydroxymethyldihydropteridine pyrophosphokinase)
- folP (dihydropteroate synthase)
- glyA1 (serine hydroxymethyltransferase)
- glyA2 (serine hydroxymethyltransferase)
- glyA3 (serine hydroxymethyltransferase)
- gshA (glutamate--cysteine ligase)
- gshB (glutathione synthetase)
- metF (5,10-methylenetetrahydrofolate reductase)
- PA0583 (hypothetical protein)
- PA1598 (3-methyl-2-oxobutanoate hydroxymethyltransferase)
- PA1752 (2-dehydropantoate 2-reductase)
- PA5228 (5-formyltetrahydrofolate cyclo-ligase)
- PA5539 (GTP cyclohydrolase)
- pabB (para-aminobenzoate synthase component I)
- pabC (4-amino-4-deoxychorismate lyase)
- panB2
- panC (pantoate--beta-alanine ligase)
- panD (aspartate alpha-decarboxylase)
- panE (2-dehydropantoate 2-reductase)
- selA (selenocysteine synthase)
- selD (selenide, water dikinase)
- serS (serine--tRNA ligase)
- thrH (phosphoserine phosphatase)
- trpG (anthranilate synthase component II)
